# gga-miR-449c-5p

Organism: Gallus gallus
Source: miRDB v6.0
Method: targets predicted by MirTarget, scored from 50 to 100; a score above 80 is most likely real

Predicted targets, score 80 to 90 (97):
ANTXR2, BMP3, ANP32A, LRSAM1, PNRC2, E2F3, HSBP1, AFF4, CDYL, ZNF644, EDEM3, SH3BGRL, GPR22, TOB2, MLLT3, UNC5D, MXRA5, ATP6V1E1, AFDN, MTMR2, TPPP, TCF7, BTG2, TMEM164, ITGA8,
GMFB, LOC418423, GORASP2, BRPF3, JMJD1C, RANGAP1, ARID4A, OXSR1, GAS1, SYT13, PYGB, GCG, SCML2, RELN, PIPOX, GALNT7, WDR35, SMTNL2, CELF3, LFNG, ACBD3, UBAP1, CHD1, TRAF6, WDR33,
ZHX3, BNC2, H3C34, PPP1R14D, TGM2, FBXO41, UHRF2, CLOCK, RIPOR1, LHX2, KRT80, JADE2, PPFIA1, XRN1, SLC4A7, COL12A1, C1orf198, ARHGAP6, RNF34, CERT1, LRRC75A, DHRS3, CPLX2, ABAT, RANBP10,
SNTG1, HNF1A, EFCAB7, TBL1XR1, SSPN, KLHL26, EPS15, RAI2, PDK4, TPD52, SLC46A1, DCX, PRDM11, GPR155, TRAF7, CHGB, RAB21, THAP5, FGD6, PSMG4, IGF2BP3, AOX2

Predicted targets, score 90 to 100 (56):
- ABR (ABR activator of RhoGEF and GTPase)
- ACAT2 (acetyl-CoA acetyltransferase 2)
- ACOT6 (acyl-coenzyme A thioesterase 6)
- AKAP6 (A-kinase anchoring protein 6)
- AMER1 (APC membrane recruitment protein 1)
- AP1S2 (adaptor related protein complex 1 sigma 2 subunit)
- AP3M1 (adaptor related protein complex 3 mu 1 subunit)
- APCDD1L (APC down-regulated 1 like)
- ARHGAP36 (Rho GTPase activating protein 36)
- ARVCF (armadillo repeat gene deleted in velocardiofacial syndrome)
- ATP2B4 (ATPase plasma membrane Ca2+ transporting 4)
- CASP2 (caspase 2)
- CDK6 (cyclin dependent kinase 6)
- CNEP1R1 (CTD nuclear envelope phosphatase 1 regulatory subunit 1)
- DLL1 (delta like canonical Notch ligand 1)
- E2F5 (E2F transcription factor 5)
- EIF4G1 (eukaryotic translation initiation factor 4 gamma 1)
- ELK4 (ELK4, ETS transcription factor)
- EML5 (EMAP like 5)
- ERC1 (ELKS/RAB6-interacting/CAST family member 1)
- FAM76A (family with sequence similarity 76 member A)
- FGFRL1 (fibroblast growth factor receptor-like 1)
- FOXN2 (forkhead box N2)
- GABRA3 (gamma-aminobutyric acid type A receptor alpha3 subunit)
- HPS3 (HPS3, biogenesis of lysosomal organelles complex 2 subunit 1)
- KIAA1217 (KIAA1217)
- LEF1 (lymphoid enhancer binding factor 1)
- LGR4 (leucine rich repeat containing G protein-coupled receptor 4)
- LOC427973 (claudin-8)
- LRP1B (LDL receptor related protein 1B)
- LYPD6 (LY6/PLAUR domain containing 6)
- MGAT4A (alpha-1,3-mannosyl-glycoprotein 4-beta-N-acetylglucosaminyltransferase A)
- MPP2 (membrane palmitoylated protein 2)
- MYRIP (myosin VIIA and Rab interacting protein)
- NAV3 (neuron navigator 3)
- NOTCH2 (notch 2)
- NPR3 (natriuretic peptide receptor 3)
- PDGFRA (platelet-derived growth factor receptor, alpha polypeptide)
- PKP4 (plakophilin 4)
- PRRG3 (proline rich and Gla domain 3)
- PTER (phosphotriesterase related)
- PTPN3 (protein tyrosine phosphatase, non-receptor type 3)
- RTN4RL1 (reticulon 4 receptor like 1)
- SCAMP4 (secretory carrier membrane protein 4)
- SCMH1 (Scm polycomb group protein homolog 1)
- SOGA1 (suppressor of glucose, autophagy associated 1)
- SORCS3 (sortilin related VPS10 domain containing receptor 3)
- STRN3 (striatin 3)
- TAPBPL (TAP binding protein like)
- TM9SF3 (transmembrane 9 superfamily member 3)
- TMPRSS3 (transmembrane serine protease 3)
- TMSB15B (thymosin beta 15B)
- TRPC5 (transient receptor potential cation channel subfamily C member 5)
- UBP1 (upstream binding protein 1 (LBP-1a))
- USP24 (ubiquitin specific peptidase 24)
- WASF1 (WAS protein family member 1)

Transcript models since retired from RefSeq, score 80 or more (89):
XM_004944798, XM_015299625, XM_015277054, XM_015278073, XM_015275169, XM_015281719, XM_015275164, XM_015293609, XM_015280725, XM_015289870, XM_419584, XM_015291525, XM_015290295, XM_015294000, XM_414501, XM_015278775, XM_415932, XM_015293213, XM_015284736, XM_015277715, XM_015282028, XM_015290671, XM_015290672, XM_015288813, XM_015290680,
XM_015282432, XM_015277444, XM_015286758, XM_004944797, XM_015291093, XM_004937931, XM_015278844, XM_015276135, XM_015299621, XM_015299618, XM_004935478, XM_015278293, XM_015276137, XM_015299096, XM_015291427, XM_004935074, XM_015275168, XM_015292274, XM_015299624, XM_015278538, XM_015290668, XM_015293610, XM_015290681, XM_015284737, XM_015291124,
XM_015289871, XM_015275159, XM_015290673, XM_015290684, XM_015281895, XM_015278895, XM_015290674, XM_015290670, XM_015286800, XM_015278535, XM_015293332, XM_015278687, XM_015282033, XM_015281996, XM_015289410, XM_015278728, XM_015299623, XM_015296211, XM_015275161, XM_015286879, XM_015291426, XM_015275285, XM_015289639, XM_015290667, XM_015286793,
XM_421281, XM_015293608, XM_015293116, XM_004940780, XM_015286786, XM_015282030, XM_015290669, XM_015282830, XM_015290678, XM_015290666, XM_015281790, XM_004936503, XM_015290677, XM_015276136
